# chemical compound accumulation: decreased (valine)

Organism: Saccharomyces cerevisiae S288C
Source: Saccharomyces Genome Database phenotype annotations

Genes whose perturbation gives this phenotype (36):
- ASC1 (40S ribosomal protein RACK1 ASC1): null, systematic mutation set PMID:27693354
- BAT1 (branched-chain-amino-acid transaminase BAT1): reduction of function, classical genetics PMID:32776205; null, classical genetics, minimal, significant reduction in the intracellular levels of valine, a branched-chain amino acid PMID:37497662
- BEM4 (Bem4p): null, systematic mutation set PMID:27693354
- CIT1 (citrate (Si)-synthase CIT1): null, systematic mutation set PMID:27693354
- ECM31 (3-methyl-2-oxobutanoate hydroxymethyltransferase): null, systematic mutation set PMID:27693354
- FLX1 (flavin adenine dinucleotide transporter FLX1): null, systematic mutation set PMID:27693354
- GIM5 (Gim5p): null, systematic mutation set PMID:27693354
- GRR1 (SCF ubiquitin ligase complex subunit GRR1): null, systematic mutation set PMID:27693354
- HEM25 (Hem25p): null, systematic mutation set PMID:27693354
- HHY1 (Hhy1p): null, systematic mutation set PMID:27693354
- ILV6 (acetolactate synthase regulatory subunit): null, systematic mutation set PMID:27693354
- LEU3 (leucine-responsive transcriptional regulator LEU3): null, systematic mutation set PMID:27693354
- MDM10 (Mdm10p): null, systematic mutation set PMID:27693354
- MDM34 (ERMES complex subunit MDM34): null, systematic mutation set PMID:27693354
- MGA2 (Mga2p): null, systematic mutation set PMID:27693354
- MRPS5 (mitochondrial 37S ribosomal protein uS5m MRPS5): null, systematic mutation set PMID:27693354
- NPR3 (Npr3p): null, systematic mutation set PMID:27693354
- POL32 (DNA polymerase delta subunit POL32): null, systematic mutation set PMID:27693354
- PSD1 (phosphatidylserine decarboxylase 1): null, systematic mutation set PMID:27693354
- PTC1 (type 2C protein phosphatase PTC1): null, systematic mutation set PMID:27693354
- PXP2 (Pxp2p): null, systematic mutation set PMID:27693354
- RPL12B (60S ribosomal protein uL11 RPL12B): null, systematic mutation set PMID:27693354
- RPL7A (60S ribosomal protein uL30 RPL7A): null, systematic mutation set PMID:27693354
- SNF2 (SWI/SNF catalytic subunit SNF2): null, systematic mutation set PMID:27693354
- SNF5 (Snf5p): null, systematic mutation set PMID:27693354
- SPT4 (transcription elongation factor SPT4): null, systematic mutation set PMID:27693354
- SSN2 (Ssn2p): null, systematic mutation set PMID:27693354
- SWA2 (auxilin-like protein SWA2): null, systematic mutation set PMID:27693354
- SYF2 (Syf2p): null, systematic mutation set PMID:27693354
- TOM7 (Tom7p): null, systematic mutation set PMID:27693354
- TPN1 (Tpn1p): null, systematic mutation set PMID:27693354
- TRM44 (tRNA (uracil) methyltransferase): null, systematic mutation set PMID:27693354
- URE2 (glutathione peroxidase): null, systematic mutation set PMID:27693354
- YDL118W: null, systematic mutation set PMID:27693354
- YGL218W: null, systematic mutation set PMID:27693354
- YLR282C: null, systematic mutation set PMID:27693354

Parent terms: is a chemical compound accumulation: decreased
